Organism: Homo sapiens
Source: Harmonizome dataset ENCODE Transcription Factor Binding Site Profiles (part 1 of 2)
Set type: transcription factor binding site profile
Association: gene-transcription factor binding site profile associations by binding of transcription factor near transcription start site of gene in cell line
Measurement: transcription factor DNA-binding by ChIP-seq

Genes (4962):
CTNNBIP1, ASF1A, AGTPBP1, MED13, SGF29, FAM131A, HNRNPA1, APOH, RRBP1, ANKRD37, NPLOC4, ATRAID, RARA, PAN2, LSM1, TTC41P, SMARCC2, DPY30, LYNX1, MAN2A1, SERPINH1, TNRC18, INTS7, COMMD2, RALGAPA1,
BCL7A, CCL16, PACSIN2, MAIP1, MRPL51, SLTM, MDC1, DNAJB14, AATF, GFOD1, EIF1AD, TUBD1, DIMT1, BCL2L2, TPI1, CISD3, ZC3H4, IDH1, PSME2, ADK, GORASP2, CHMP1A, ANGEL2, PNKD, DLEU1,
FARS2, PCNX4, DCLRE1C, SNAPC4, ORC2, DDIT3, RIF1, TMEM192, SLC39A13, RPL6, ECHDC1, SEC24C, DNAJC10, PMPCB, ATP7B, LOC100286922, CEP57, UBA2, VPS9D1, DNAJC5, POLH, TAF13, EIPR1, SEPSECS, MLF2,
CNPPD1, STYX, DLAT, MARCHF6, PTCD2, KRT8, PHYHIPL, RPL7A, LINC00526, SLC2A8, SREK1, SESN1, TOB1, LOC100506083, TMED5, DLK1, TMEM9B, WRAP53, PEX10, ACTR3, MIR3148, TUBG2, HIBCH, SLC20A2, MVK,
EPAS1, SDHD, MEX3C, BMP4, HES7, SAMM50, IRF2BP2, DDI2, DGKD, NQO2, MADD, WBP4, STAM2, H3C3, RETREG2, SURF6, SNAPC5, CDIP1, HMGCR, KDM4A, DNAJB3P, MRPL14, PNPT1, RFXANK, EIF2D,
ESRRA, TMEM41B, SNORA51, THOP1, RETSAT, FMNL2, SRRT, TOMM40, RARS2, PMVK, SNORD104, LOC100289230, INPP1, UBTD1, FAM151B, SNORD99, MIMT1, PRIM2, CSTF3, CDR2L, E2F1, LAMB1, BOK-AS1, FAM114A2, ASGR2,
FOXN2, CYP4F3, ECE2, KIAA1586, CYP4F11, XRCC6, PPA2, REV3L, CENPBD1P, C4orf46, EHMT1, COX7A2, ARID4A, FUS, MTMR9, DDX27, TAOK2, TP53, RDH11, RPL32, CENPV, NHSL1, KATNB1, LIME1, TGS1,
MRGBP, POLR3F, TOLLIP, GLO1, TMEM18, NUDT7, ATIC, PAPOLG, CUL7, MIR143, NPM1, FAM177A1, LLPH, TNFRSF12A, ACTL6A, SSBP1, SUPT5H, SNORD139, ANKRD42, LOC100507557, FNTB, USP34, AEBP2, FGGY, NAT10,
CAMK2D, RIPOR3, SLBP, UBE2B, PLEKHA8, CDK2AP1, HSPB1, POGLUT1, ATP6V1A, MIR663A, FBXO36, SHARPIN, PUS10, ZNF573, TOR3A, ADISSP, COPS2, ZNF581, USP4, KLHL18, ZNRF3, RAB3GAP2, TBC1D8, DIS3L2, ZHX2,
SLC35A3, YY1AP1, BRICD5, NDUFC1, TMEM39A, TOMM22, LOC648987, EBAG9, DNAJC2, CIRSR, CMBL, SNORD50B, CEMP1, DYNLL2, ACOX2, AREL1, SLF2, ZBED4, GCFC2, NOP56, TNFRSF14, VPS35, MTO1, ANXA7, LINC00273,
MIR4437, EAF1, SLX4IP, GGA1, CHEK1, COL27A1, DRC8, HOOK1, IFRD2, ANKAR, SEPHS2, BAZ2A, FAU, PAIP2, ANO6, H2AC7, COPS8, RAPH1, OAZ1, ZNF689, CYP4F12, MPDU1, KMT5A, CFDP1, HELZ,
DNAAF2, U2AF2, CHCHD10, DLK2, METTL2B, EIF4G2, MRPL1, MXD1, PRPF38B, SMIM5, DNAJC11, H2AC4, NCR3LG1, TTC31, TAF12, HAVCR1, METTL8, LSG1, SHLD1, ETV4, PRXL2A, CCDC90B, TTLL4, CMC2, EBNA1BP2,
ZBTB4, VPS29, WRNIP1, SNTB2, SLC7A5P2, GNB2, SNORA64, RHBG, PKNOX1, WDR5, EPOP, FCGRT, AFG2B, RNF130, TMEM14B, TRPM7, DHRS4-AS1, TMEM150A, NDUFS1, HES1, SLC4A1AP, ACSL5, LPIN1, RAD51C, RAD23B,
GNAI3, ABRAXAS2, ZNF436-AS1, IARS1, PTGES3, PRMT5, TMSB10, CFAP97, ESS2, UNK, HS3ST3B1, LOC100506071, MOGS, HINT2, BLOC1S6, HSPA1L, BDH1, PHLDA1, PAFAH2, SNORA17B, LOC100131691, GSK3A, C20orf204, AIMP1, ZNF146,
MTCH2, GCH1, ITPA, RANGAP1, WWOX, BRPF3, C2CD5, MIR3678, SLC26A1, AHSG, DTD2, CSNK1G2, SELENOF, SLCO4A1, RPL21, LOC100268168, GINM1, AP3S2, EVPL, MRPS18C, LMNTD2, UBE2K, HNRNPA1P10, PELP1, CDV3,
NDUFAB1, C8orf44-SGK3, AGXT, MIR4522, CCNT2, UBE2V2, LRRC61, TXNDC16, SNRPD1, RNF139, INHA, MLX, EPC1, SOX18, MOCS2, ABCB6, COQ6, FBXL9P, EDC4, MRPS26, MYH7B, KCTD3, ZMYND12, KIZ, ARHGAP19,
GNL3, CPSF4L, SLC9B2, CFL1, FDFT1, CALM3, USP32, CIRBP-AS1, LARP4, SOST, SDC1, GMDS, ZCCHC9, FYCO1, ZWILCH, DNTTIP2, SNORA57, MIR191, SERPINB1, EEF1E1, TCIRG1, NAA15, DDOST, TTC19, FARSA,
ZNF622, ABCF3, SF3A2, GPATCH4, INAFM1, IL32, KIF27, PIGC, PPP2R5A, BOLA3-DT, CYRIB, SUMF2, PAPOLA, AGPAT1, SMARCD2, SMG9, SNORD47, MIR1915, WBP1, FLJ33534, POP1, YAP1, EMC6, TBC1D19, NLRX1,
MRPL27, ACOT8, THSD1P1, RGS5, NARS2, TMEM258, NID1, CCL20, PTPA, MRPL58, EXOSC8, TYSND1, ALDH16A1, GALT, NGEF, FLJ42351, DCUN1D5, SNORA74A, WDR74, MIS18BP1, NOL11, APBA3, TK1, AS3MT, TRIM8,
SNORA21, ARPP19, DAGLA, CFAP20, SLC16A1, ARHGAP18, LDHA, MRPS35, CNPY3, CBFA2T2, TP53RK, WASHC5, SNORA80B, TMEM267, PTPN23, VPS26B, SIX5, TIA1, CRIM1, RAB2B, CARF, ZC3H7A, RFC1, RPS10, FEZ2,
COX4I1, MIR4734, SOX9, NCOA4, ATP5MJ, RPL26, ALS2, FAHD1, RBBP4, ZXDC, SNORD1C, C14orf93, CISD1, TMA7, DCAF16, RWDD2B, ARHGAP24, PDCD2, VAT1, CRYZ, POGLUT2, ARL2, ATF6, H2BC5, LGALS8-AS1,
THAP4, RAB23, PNMT, SNORD36C, AFTPH, ZNF778, TEAD4, NAA38, STX2, SNORD58C, DSP, AGFG2, PARP3, SLC51A, HSF2BP, LOC100506746, TFG, TOR1AIP1, MDP1, PGP, ESYT3, PRM3, ZNF846, PAAF1, ZSCAN31,
RNU4ATAC, SDHAF1, SNORD6, STX18, TSACC, TMEM120A, SNORD16, PPIA, NACA, ARHGAP19-SLIT1, ZNF337, TLCD3B, MYORG, MBTPS1, SELENOK, KAZALD1, CBX5, ATP6V0D1, C3, ADM, PTK6, DCXR, TSLIG2, SLC2A10, PIK3R2,
YWHAB, ATR, PPP3R1, H1-0, MNX1, EIF1B, LINC00525, PFDN4, C5orf15, MED28, CTNNB1, SSC4D, NPTXR, RPL29, RAB18, COMMD7, DYM, TEN1-CDK3, MIR7-3, IL1RAP, RPGRIP1L, ZBTB45, RPS21, MGST3, TXNDC15,
USP39, STAT3, LOC100131564, CDH24, MCTS2, LOC100506368, MIR4729, ARL2-SNX15, CST3, PCNA, OPA3, ACTR3C, NGLY1, MMP15, ERCC5, SNHG9, SMG5, KIAA2013, TARS1, PRORSD1P, ZNF33B, ILK, CMTM8, TONSL, NOP2,
STXBP4, TWNK, SPATA20, AKAP1, STARD3, KDM5A, NUCKS1, RALB, HES4, DSN1, SNRPD2, HSPE1-MOB4, UBE2G2, LINC01465, POLDIP3, NME1, PGS1, LOC652276, RPL26L1, ZFAND3, EFCAB13, ST20-MTHFS, SCAF11, AHCTF1, FUT2BP,
MGAT1, GRN, SQSTM1, MIR3656, SLC45A4, MAP3K11, PFN4, CDK7, TIMM9, MRPS31, ZNHIT1, PSMB10, DNAJC27-AS1, ACAD10, PRADC1, TBL3, HEXIM2, MKKS, UBL7, MAML1, SSNA1, NUDT15, BORCS8-MEF2B, CENPQ, HMGN2,
USP30, MAN1A1, FAM162A, HDLBP, HJURP, ZGPAT, FAM168B, PARN, NAGA, CD2BP2, HOXD1, PNMA1, NSMCE1, PPIL4, MAFG-AS1, DCTN5, MSH6, SH3GL1, MYG1, ECI1, EIF3M, UQCC3, ENY2, THAP7, FAN1,
GRK5, LINC02908, ZNF461, CRK, PSMC6, HMGN4, AURKAIP1, GTSE1-DT, CDC6, CRLF3, RAD51L3-RFFL, RPL18, ARMC8, CX3CL1, KAT5, UTP11, RNF121, MBIP, MIR3652, PRPF40A, FBXO4, PGAP2, SFXN5, PYM1, CRIPT,
PARPBP, PGGT1B, ZNF579, NUP93, AGPS, YBEY, SPTSSA, EEF1A1, CCT4, TWF2, DNAJC9, DBF4, EPCIP-AS1, FTO, CRIP3, MIR4469, MIR4757, HGFAC, GTPBP3, SEC16A, PRDX3, ZNF335, TEFM, VCF1, ITPRID2,
GTF3C3, SYNM, CIAO1, C2CD2L, TMEM183BP, NOL9, TSPYL4, CCND1, PUM1, NKAP, SNORD68, MMP11, NQO1, PSMC3, YWHAE, PALB2, DBNDD1, GPR137C, CASP9, CSE1L, RPPH1, RPL4, RAB14, ZNF669, EIF2B3,
DNAJC17, COL9A2, SNORA32, ITGB1BP1, SIRT5, UCKL1, SKAP2, TUFM, SFXN4, BCS1L, DUS2, PLK4, BBS5, NEK3, TENT5A, EXOC6B, MLH1, ZNF646, UBXN2A, STK35, HNF1B, ERCC1, LRRC1, SNHG3, IMMT,
MGAT4B, RPL19, TRAPPC12, H3C7, MIR4638, SULT1A2, ZNF444, IMPA2, CENPP, SCLY, PIGL, MPND, PPP1R12C, PIGO, PEX12, L3HYPDH, CCDC142, LOC100507250, MRPL49, SRP54, SLCO2A1, GABPB1, RNASET2, H4C3, NUP85,
MIR3687-1, BRME1, PABPN1, ZFP36L2, H1-4, CRADD, NRSN2, RPL23, SUPT4H1, PANK1, RPS15, KIF16B, SLC1A5, BOLA3, GAL3ST2, DR1, GPBP1L1, RAD18, GMPR2, SUPT3H, PXDC1, FZD4, TMUB2, MIR3613, NAA50,
ACYP2, TAF10, TIMCC, TMEM259, CAMKMT, DBI, CANX, USPL1, ZNF700, SNORD45A, TMED1, ATRN, PPIH, GTPBP8, THAP2, GOPC, TEDC2, HIVEP2, SOCS7, CNTD1, AHCYL2, H4C5, IST1, NEU1, S100A1,
UGDH, SNORD82, BRMS1L, PHOSPHO2, SERPIND1, DCBLD1, MCM4, NUCLEOLIN, AIRIM, CIAO2B, TBCB, RASSF10, SNORD17, UBN2, NCDN, SOX13, CSNK2A1, GTF3C5, CHKA, RHOQ, ZFP37, CNOT6L, FOS, LOC440028, CNNM2,
EXOC3L4, PIGU, C5orf34, DCP1A, H2AX, AADAT, MTFR2, FOXA1, PCBP1, URGCP, GRPEL2, RLIG1, MIR663B, NCAPD2, MRPL38, OSCAR, CP, SLC25A23, CKLF-CMTM1, RBKS, NPB, PFN1, ODAD3, KLC4, MAN2C1,
MNT, ZNF675, TMEM183A, COG2, GARS1, ACTR6, ENOPH1, SNORD34, MSRB1, COL9A3, OGFR, FOXRED2, TRMT13, H4C16, ADSL, ZSWIM3, OSBPL2, IPMK, CCNH, TMEM141, TFB1M, CES1, AP4S1, TPR, HSP90B1,
PPIL3, PSMA7, FAM168A, LRP5, ATP1B1, POMT1, USP1, EARS2, PTEN, DHCR7, G6PC1, ZSCAN12, RPS16, JMJD6, HYCC2, ADAT1, CDCA2, KIF22, MATN4, TMEM208, TCAF1, RPL5, TRAM2, PLK1, THUMPD3,
PRKCSH, HNRNPH3, HP, ANKS1A, PCBP2, ZNHIT3, SLC25A45, LRP1, PSMD1, CCND3, CNKSR3, TOX4, SPRY1, SAR1B, RPL34, F5, MOSMO, RPS8, FTL, ZNF121, SMC6, MIR4429, EMC9, DUSP28, FAM169A,
QPRT, NUP43, ENKUR, PAK1IP1, VTN, RASSF7, MKS1, TIPIN, OCLN, MIR3142, NME1-NME2, PTS, ACSS3, PROSER1, SRSF3, HYAL3, CCDC126, MAPK1IP1L, SLC9B1, UBP1, PHF19, UBAP2, HSD17B4, TTC5, PEMT,
DNAJC25, LINC00235, CAPG, EFL1, ADNP, H4C12, PRDX5, TTI2, TRIM46, TRAF3IP2-AS1, MEAF6, TEDC1, SPRED2, NDUFC2-KCTD14, TRPT1, CPSF3, HES6, APOC3, WEE1, DDX55, ABCC10, GAPDH, EIF2AK1, SLC25A32, RABIF,
RNF145, TRMT2A, PCK1, SEC23A, PTDSS1, CCNB1IP1, DDX1, DNAAF10, UQCRC2, AGBL3, UBXN1, TXNIP, CDK10, MRM1, EIF2AK3, PKM, PPID, USP40, UCP2, SLC33A2, IFT38, YOD1, SCGB1C1, DKK1, FITM2,
SLC27A4, SNRPF, DCAF13, NBEAL1, ITGB1, NEAT1, CDK12, C8A, EHBP1L1, SMTN, ZACN, SOCS1, INTS5, C19orf48P, RAB11B, BCAM, GUSBP5, LRIG2, LOC100128398, TAX1BP3, CDR2, SRSF5, STAT6, LGALS3BP, MOB1B,
PKLR, ABCC2, AHSA2P, MYRF-AS1, DDX28, GID8, RRP8, SNHG1, KCTD20, ACAP3, HACD1, UNC93A, MINDY2, MEA1, MIR4716, PDZD9, RFC2, MRPL55, SRRM1, PITHD1, CXXC1, HBS1L, SNHG8, RNU12, SNORD28,
ST3GAL3, WDR53, ABCA15P, WDR43, GIGYF2, TOMM6, ZNF391, CCNDBP1, FN1, ZNF362, RNASEH2C, NXT1, SNORA78, SLC25A19, SNORD29, SMARCB1, KDM1A, PHLDA2, MIR4727, BZW1, TPST2, RCC1, MRPS14, FAM117B, DUSP1,
FBXO5, DPP8, SNX5, SPAG9, NPC1L1, MYO9B, CMTR2, CENPM, AFG3L1P, ABHD14A, SMIM15, SLC20A1, CEBPB, IL11RA, SARM1, CDC42EP4, AP5Z1, ZSCAN9, MAP4K3, ATF7IP2, ABCA11P, MYL5, SLC22A4, GAREM1, TOMM5,
PKIG, NSMCE2, PPP1R37, CTNNBL1, KIFBP, BRWD1, SNORA3A, ENTPD2, CCT6A, SGO2, MIR3189, TROAP, EML6, ODR4, KREMEN2, SNHG29, RABGGTA, SRSF2, RRP15, GPR155, LOC100287042, NR2F6, LZTR1, SSR1, SNRPG,
EIF5B, ABCC5, XRN2, STK11IP, NPRL2, SEC23B, ENC1, CAVIN1, MYO1B, NKIRAS2, NDUFS5, COX11, CISD2, RBPJ, GMEB2, COX7A2L, HSP90AB1, USP53, TMEM131, PPAT, TMEM177, H2AZ1, RPS15A, PBLD, ZSCAN29,
EIF4E2, OLA1, RNF181, AMBP, SCN9A, LDLR, DCK, MTERF3, TERF2IP, FGA, CAPRIN1, H1-10-AS1, COPG1, ALKBH3, RRN3, FBF1, METTL21A, SEC14L4, MIR3128, KLF6, TAF1B, IFT88, MIR3646, LRRC46, LOC100506023,
M6PR, ARL1, IQCK, GDPD1, RMND1, CNOT8, HNRNPD, NCK1, BTBD19, SPPL2A, SNRPB2, PPIB, DCAF10, GTPBP10, CMPK1, PRP4K, TTC23L, THUMPD1, PBK, AGK, ZNF133, CCNL1, ACSS2, MTAP, PEG3,
SYNCRIP, PPP6R3, RPS3A, ACAT2, NDUFAF4, MICALL2, NBPF1, VSIG10L, NKAPD1, PKP4, COX14, HMGB2, F7, GDPD3, PDSS2, DALRD3, PDPK1, PHF1, URM1, CEP57L1, SRSF11, LOC100129361, ILF2, AP5M1, DOK1,
PHAF1, PNRC2, ATG4B, METTL5, GPT2, MANBAL, DYNLRB1, MRPL42, DHX29, ZNF878, ZMAT2, PSMA6, GOLGA1, RFX7, CES2, NCEH1, KIF2A, PPM1H, LENG9, NIT2, OSBPL8, MRPL18, NFIA, SNORA1, CLK1,
SNORD50A, RILP, DANCR, MTHFD2, OGFOD1, SRP9, MIR26B, PASK, SNORD75, PYCR2, LPP-AS2, NGRN, BRWD1-AS1, ADGRG6, CLDN1, STAMBP, C18orf32, NT5C, LOC100130451, LINC02875, KAT7, EIF3E, AARS1, RPL27, TRIM13,
MST1L, DNAJA3, HMMR, CUL4A, TBX3, MEPCE, CD7, PEX19, MANSC1, PPP6R2, HYAL2, CCDC18, HCFC1R1, CROT, RNF103, RPS13, ENO1, MIR4470, GPATCH11, PDE8A, H4C11, EMC8, BUD23, DHX8, KCTD18,
DHX33, FOXQ1, MIR4449, CDC42EP2, NUS1, HS1BP3, TSN, RBPJL, NBR1, BRAP, AAMP, PYGB, DDX5, THAP9, VAMP1, C6orf52, MYC, PSCA, C16orf95, UBB, EPM2A, CWC27, AVIL, KIF11, SMIM3,
P3H4, MAL2, CMTM3, MIR4738, TSR3, MCM8, PWWP2B, SPEF1, FKBP10, BHLHE40, TUBA1B, CDCA8, SNAP23, PRELID2, UBR2, TMEM115, ZNF639, PRDX2, SNORA84, NSL1, LIPT1, TMEM248, WDR12, NUP214, ADGRF3,
FGD6, LINC00612, AP3S1, AJM1, C11orf65, SNORD101, HS6ST1, MGAT4A, GNPTG, IGF2BP1, USO1, SENP5, MED22, PARD6B, LZTS3, AMT, HEMK2, MVB12A, LPP, TMEM41A, EVA1B, NDUFAF5, ZNRF1, CTDSPL2, THOC1,
PCK2, CLNS1A, KNOP1, ITPR1, APLF, P4HB, RNASEH1, PGK1, TMEM138, POFUT4, RPS19, MTX2, QTRT1, LOC100132356, HERPUD1, DCAKD, U2SURP, PRDX1, KRCC1, RPL11, H2AZ2, QTGAL, CCDC121, DCUN1D4, MIR22HG,
ASH2L, NOP9, TMEM170A, PCGF2, NOL4L, ISM2, SYNRG, THAP7-AS1, B3GALT1, SCO2, PLEKHG2, CRYM, TMEM186, STX4, GJC2, HEATR3, PIPOX, GCAT, LATS1, H2BC3, CDS2, TRIB1, SRSF1, MIR4647, PDP2,
NUP205, SOD2, BRCA1, PRND, ITM2B, IPO4, SNHG32, MFAP3L, AZI2, SNORA8, KIAA0586, TMEM106B, HSPD1, NCAPG, PHACTR4, ASH1L, NTHL1, TAF11, GGT7, SNORD93, ISY1-RAB43, FOXP4, RPL14, ZNF770, ARHGAP1,
FABP1, WDR5B, ASCC1, F2, EIF3I, TTC8, GTPBP1, ARFGAP3, INF2, LYSMD1, ANAPC15, DDX18, ERBB3, EPHX2, LOC100289361, CLTC, SREK1IP1, ISY1, RAB28, ZDHHC14, SREBF2, FBL, C1orf115, SERPINA10, H4C1,
TRUB2, RBBP6, PEX6, ZCCHC7, STRN3, RPL10A, CREB1, CIRBP, CCAR2, NEURL3, MRPS10, ZCCHC8, PON2, SP140L, SEC23IP, ZBTB40, MPC2, COASY, NDUFC2, GTF2F2, SNHG7, FANCG, CUL3, LOC256880, TM4SF5,
ATP5MC2, H2AC21, KGD4, NT5DC1, RPS20, CCNYL1, PCED1A, POLR2D, RPL27A, LIN7C, SCAF8, ZNF276, GDF7, H2BC10, JRK, ADPRS, CEP250, CRLS1, SLC5A6, RNF146, NOL7, STKLD1, RTBDN, RPS10-NUDT3, HMGA1,
ZNF7, GNA13, GPR35, MMAB, IL6R, TRIM37, TTC7A, SIAH2, ATP5MF, BAZ1A, OGG1, INHBC, RPLP0, COQ10B, ZBTB37, CWF19L1, MTF2, NEMP2, GALM, RNF5P1, SNAPC2, IRX3, PCID2, PRCC, ZSCAN32,
DCP2, CUTC, PFKFB4, RCOR1, SRSF7, MRS2, POGK, PHOSPHO2-KLHL23, DROSHA, GPN3, SFT2D3, ALOXE3, DBP, TTC4, TLNRD1, SNORD74, CHMP4A, RBM12, COG1, MARCKS, HPD, MPV17, RBM14, GTF2A1, CCDC137,
MGME1, C2orf69, HS2ST1, SNORA7A, RSRP1, NIP7, CSNK1G1, NDUFB10, METTL9, KRTCAP2, AQR, RIN1, RAD51D, AP1AR, MAPRE1, HNRNPH1, TPD52L2, ZNF226, ANKHD1, RABEPK, KBTBD4, STXBP5, LAPTM4A, APOA2, MIR3609,
CCDC117, PPM1D, PMF1, ST20-AS1, ELP5, CCDC12, BTAF1, ANLN, DYNC2I2, ATM, GREB1, CASP10, GAS5, WDR35, ERCC3, SNHG5, E2F6, PSMG4, PIF1, DNAJC4, ZBTB35, ABI2, MCAT, TMCO6, GNB1L,
RPS7, SLC25A21, SNORA14B, LOC100289495, LONP2, FAM216A, RBM7, ZNF503-AS2, ABHD5, LOC100130691, RPP40, ARID4B, CBLN3, LETM2, NR1H4, VCPIP1, SIGMAR1, SGSM2, PPM1B, FNDC8, ERAL1, HEPACAM, POLR2C, TXNDC9, VAX2,
SPATA2L, SLC9A8, STOML2, CCDC97, SPATS2L, GNG4, PC, TENT2, POLR2I, COX7C, RAD1, PAICS, TNS3, TK2, SNRNP48, SNORD18A, RPL13AP5, OTULIN, SLC8B1, PSMC3IP, ATG16L2, ORC3, MIR3655, FIZ1, SCAND1,
MPZL3, LYPLA2, FBXL18, MAFB, IL17RC, RAD17, C22orf46P, SNORD49B, PIM3, MTUS1, SNORA61, SNX30, GXYLT1, ZNF148, MIPOL1, ZNF428, HPCAL1, ZNF606, NDUFAF1, CMC1, BTF3L4, HAPSTR1, ALYREF, NHEJ1, TCEA3,
NUDCD2, TRPV2, RPF2, SUGCT, IGFBP1, TMEM238, AMACR, ZKSCAN5, NUDT22, UBE2D2, LURAP1L, LASP1, MRPL40, G6PC3, TM2D1, POLB, TMBIM1, RNF43, UGGT1, RNF25, RTN4, BSG, YDJC, INCA1, PRDX6,
HSDL2, FAM133B, APOL1, PLEKHA8P1, FLJ21408, YARS1, DMAC2L, TYW5, COMMD1, ARL5A, BLOC1S1, ATXN1, ZKSCAN8, ERMARD, CLDND2, PCYT1A, IQGAP2, SNORA67, MTNAP1, SGTA, EEA1, HSPA4, TMEM230, SLC34A3, FKBP14,
SAAL1, LUC7L3, RPL13A, ZNF473, TRIB3, PROCA1, DEPDC5, CFAP61, SLX9, INHBE, RAB10, PRM1, NFU1, LYRM1, PCCA, SNORA10, PER2, ATF4, NFKBIL1, LOC257396, ZFHX2, ZC3H12D, ATG16L1, MPLKIP, RIT1,
CPPED1, SNORD77, HARBI1, CAPN10, HINT3, NR6A1, BMPR1A, ASPSCR1, TM2D3, ALG3, POLR3A, RPL37, RHOF, ARID2, LITAF, ADI1, NEDD8-MDP1, DLD, CEP95, HM13, CUTA, REX1BD, TMX4, MIR3928, DARS1,
DHCR24, PLIN2, MIF4GD, BNIP1, BRF2, TRAPPC6B, STUB1, P3H3, SETDB2, FAM8A1, AMD1, MNAT1, DOK6, LOC145837, TRMT6, CCNI, NRBF2, ANAPC2, GSR, CENPT, CHTOP, TSEN15, CAST, MIR4258, RPL41,
TAF2, FIGN, PARL, C16orf46, H2BC4, NOL3, JAG1, FANCA, GFER, ZNHIT2, TRIM71, C1orf220, TRAFD1, KHK, TNS2, NEK11, C12orf57, CEP120, FAF1, YIPF3, RFX3, ELK4, MIR145, RPL24, BBIP1,
STRAP, MTG2, RWDD3, RGL2, SMC5, NDUFB3, LMF2, CDC73, TTLL13, ZDHHC16, HERC5, CHKB-CPT1B, PIGF, CRAT, CCDC87, TMEM223, CSNK1D, METTL1, MZF1, EIF2B5, SNORD95, PLD1, USP14, VTA1, COIL,
HOMEZ, BBS1, ABCA2, TLCD1, IPPK, EPRS1, CPD, GGA3, MRPL2, CYP27A1, NAP1L1, APEX1, COMMD10, PPM1G, CDC123, AHCY, TMEM212, GAS2, HMGA2, MDN1, AKR1A1, LPIN3, MVP, DNPH1, ABCG8,
ODAD4, ACAT1, FBXW2, ATL2, SLC13A5, B4GALT1, ATP5IF1, MIR425, EMC4, RAE1, MRPL48, DDX42, RNPS1, SLC30A10, CEP170B, EIF2AK2, UHRF1, GFM1, FASTKD5, ITGAE, DENR, ZDHHC7, DLEU2, CCT7, SP3,
MRPS23, B3GNT2, C1orf56, MRPS7, DCTN1, PPP1R3C, SNORA41, NECAB3, PRKAR1A, ANKRD13A, MIA2, BCL2L13, MIR148A, ZSWIM1, HEATR5A, KRT18, MIR636, KCNQ1OT1, ZC3H10, SNF8, MCRIP1, VPS28, PCIF1, NCOA7, ZNF79,
ZFAND5, AMDHD1, HEXIM1, SPRY4, IER5, PSME4, WDR11, MITD1, PCBP1-AS1, BABAM2, PREPL, FSTL3, DBF4B, WDR36, MIR1908, ARRDC1-AS1, CEP20, SFT2D1, SBF2, TRIM4, ATP5MC3, ZNF566, TRIM32, MRPL36, NEK10,
RPL30, PCGF1, PRORP, RNF123, KPTN, BLOC1S5-TXNDC5, AK2, ZFP64, ANXA9, TYMSOS, LARS2, SNORA70, ZNF749, NAE1, WDPCP, DHX35, SRXN1, TCFL5, GJD3, TPRA1, LNP1, WASL, ATP9A, ZDHHC6, TAF3,
DIAPH1, ZNF189, ZNF565, ACAA2, NEU4, POGLUT3, C8orf44, NEDD8, STRN, ZNF250, SLC16A6, NFYA, TOB2, PPP1R3D, HNRNPA1L2, MIR4309, MTIF3, MAEA, OLMALINC, EIF3A, LOC100129518, SPHK1, DDX56, GABARAP, RFC4,
DHDDS, RPL22L1, GPATCH8, PSMD3, MRPS22, MEMO1, NEURL2, NGDN, OBSL1, PRKDC, SERPINB6, FARP1, SUGP2, LCAT, GALK1, RABGGTB, EPS8L2, MIR4692, TRIM33, LINC00261, FAABTP, TUT1, AGMAT, TP53TG1, EXOC2,
SDHC, THAP5, CHD9, ZNF77, LRRC37A3, MIDN, ACP2, EMC1, ALKBH5, COA5, DDX6, RPL32P3, F10, TRIM41, BFAR, ASNSD1, RTKN, EIF4B, PCGF5, LACTB2, DNAJC22, DRC4, NIPSNAP1, ACTN4, SACM1L,
KDM4C, SLC13A3, SNORD4B, CCDC124, MAFG, RALGAPA2, CAPN15, SLC39A10, GRB7, EIF4A2, COQ4, THOC6, FBXO17, MRPL50, PGAP1, H2BC13, CHST13, RSL1D1, TOX3, ZNF367, CLCN2, MRPS27, NIF3L1, AHI1-DT, RSBN1L,
PLCG1, CLGN, GSTA4, PAXBP1, PHF21A, TSSC4, P4HA1, TM7SF2, NRN1L, BECN1, COA7, PSD, MRPL3, OXSR1, PHF10, PPIG, EIF2B4, SOAT1, MAT1A, GGNBP2, DHODH, ZC3H8, LBR, UNC93B1, UBQLN4,
COCH, NFE2, TMEM140, TGIF2, NRBP1, DDX39B, IFT56, IMPDH2, SNORD80, ZFP91-CNTF, SLC25A40, PPP6C, MIR3651, ZNF688, HNRNPC, PRR12, LGALSL, IFNGR1, UBFD1, MLXIPL, KDM8, PLOD2, IMP3, SMG7, BPIFB2,
MARCHF7, BRIP1, FKBP2, SLC25A33, TMC7, PGC, CFAP418, SNORD60, KLHL21, PPIF, SELENOI, ZNF839, CELSR3, GSS, INTS10, EME2, PTBP1, TP53BP2, HNRNPA3, ADAM17, KLHL7, TOP2A, SEC11A, ID1, RRP7A,
PARP9, SWI5, H3C8, GLUL, E2F3, GDI2, RAB33B, TEN1, GRK4, TIGD3, ST20, PRKCE, POLG, BOK, NEMF, HEXA-AS1, ALDOA, SNORA6, PEX39, AAA1, MAD2L1BP, CDKN1A, PDE6D, BCL6, B3GNT9,
B3GNT1, CSNK1A1, RACK1, TERF2, GPRC5C, HNF4A, RBCK1, SFR1, UROD, C2CD3, ASCC2, ANXA11, AP1M1, RRAGA, POLR3D, ROCK2, KDM3B, COX20, NDUFA11, TXNDC12, AP3M1, ARMC9, WWTR1-AS1, NKIRAS1, ASB1,
SLC39A5, SMARCAD1, ZNF781, MIF, PABPC1L, SH3PXD2A, NMNAT1, ESF1, NAA25, R3HDM1, ZSCAN22, ACOT2, FTCD, ZSCAN25, CDK5, TMEM106A, SNORD32A, UGP2, TPX2, RAD9B, NCBP2, H2BC17, POU2F1, VPS54, LINC01011,
STRADB, ACBD6, PPP4R3A, GTF2H1, APPL1, SNU13, LAMTOR3, SNRPC, ADIPOR1, MAK16, CYB561D2, TTC17, DHRS4, TRIM7, SIRT4, FBXO9, OXLD1, RBM12B, STK38, PHKG2, YTHDF2, RIPK4, TNFRSF10B, CHAMP1, ZNF563,
GEN1, TIGD2, OGA, ZNF527, SYNE4, DNAH7, ZNF584, TFAP4, RPL15, NPM2, BCAS3, STIL, RPS3, MOCS3, CMSS1, TMEM222, SRA1, SNX29, DNA2, OPA1, NACC1, GTF3C4, TMEM101, ARHGAP5-AS1, RAB1A,
MIR1538, DCUN1D3, WSB1, PPP1R14B, HMCES, TSKU, POLM, NUDT9, LGR5, MYL6B, TMEM79, AP3B1, CWC25, SPTBN1, CBX8, CDK4, UCHL5, ZNF695, GOSR1, FBXW9, SNORD27, PHB1, ASAH1, CS, SEC24A,
BMS1, PNRC1, SMARCAL1, LNPEP, SNORD51, B4GALT5, SACK1D, POLG2, PNO1, USP36, ELOVL3, SNORD65, FLJ37201, HAUS2, TRNP1, NUDC, CCDC57, ABCA7, SPOP, CMTR1, SLC33A1, DUSP6, REPIN1, ANKZF1, UBE2T,
ALG5, H2BC14, METAP1D, CNP, METTL26, EEF2K, NOC3L, ANKLE2, TMEM123, CDKAL1, RNASE4, SSUH2, DUSP10, CADM1, LOC100506207, CCDC102B, RAB26, SCARNA16, PSMC4, SERPINE1, AVPI1, TSNAX, SRP68, INTS14, CCDC47,
KANSL1L, SLC30A1, RBM4, LPXN, UTP20, ISYNA1, EMC3, CD320, DYNLT2B, WDR45B, MIR4521, RPL21P28, TOP1, MNMIP1, HOOK3, MED23, ZNF346, THNSL1, U2AF1, SNORA26, ANAPC5, SNORD56, TAF9, UBE2Z, CATSPERD,
B3GALT4, CFAP57, PSMC5, RTF2, NDC1, MALAT1, HPR, SFPQ, ZFPM1, MED24, LEMD2, ZKSCAN4, RPL36AL, LOC100499194, BLOC1S5, RRP36, LINC00482, PITPNM1, SH3TC1, TMCO1, APOM, SHF, PWP1, RAD52, MIR933

Gene list: MBD4_HepG2_hg19_2
